Organism: Mus musculus
Source: MSigDB 2026.2.Mm, GO biological process

Members (287):
Abcc1, Abr, Adam10, Adam9, Adgrf5, Adora2b, Adora3, Ager, Aif1, Anxa1, Anxa3, App, Atm, Batf, Batf2, Batf3, Bcl10, Bcr, Bpi, Btk, C1qa, C1qtnf4, C5ar1, Calhm2, Camk4,
Camp, Card6, Casp1, Cbl, Ccl3, Ccl5, Ccr2, Cd177, Cd1d1, Cd200, Cd200l1, Cd200l2, Cd226, Cd244a, Cd300a, Cd300lb, Cd300lf, Cd37, Cd48, Cd84, Cebpa, Cftr, Chga, Clec12a, Clec4d,
Clnk, Clu, Cnr1, Cnr2, Crhr1, Crlf2, Crtc3, Csf1r, Csf2, Cst7, Ctsc, Ctsg, Cx3cl1, Cx3cr1, Cxcl5, Cxcr2, D6Wsu163e, Dcstamp, Dnase1, Dnase1l3, Dock2, Dysf, Edn2, Enpp3, Epsti1,
F2rl1, Fam76b, Fcer1a, Fcer1g, Fcer2a, Fcgr3, Fcgr4, Fer, Fes, Fgr, Flt3l, Fn1, Foxf1, Foxp1, Fpr2, Fpr3, Gab2, Gata1, Gata2, Gimap3, Gimap5, Gkn2, Gnai1, Gnaq, Gpr137b,
Gpr15lg, Grn, Grp, Hamp, Havcr1, Havcr2, Hmgb1, Hmox1, Hspa12a, Hspa4, Hspd1, Hyal2, Ifi35, Ifnb1, Ifng, Ifngr1, Ifngr2, Ighe, Ighm, Il10, Il10ra, Il13, Il13ra2, Il15, Il18,
Il18rap, Il1rl1, Il33, Il4, Il4ra, Irf4, Irgm1, Itgam, Itgb2, Itgb2l, Itgb6, Itgb8, Jak2, Jmjd6, Jun, Jund, Kars1, Kcnj8, Kcnn4, Kit, Klrk1, Kmt2e, Lbp, Lcn10, Lcp2,
Ldlr, Lgals9, Lilrb4a, Lilrb4b, Lrfn5, Lrrk2, Ltbr, Lyn, Lypd10, Lypd11, Mcub, Mfhas1, Milr1, Mir505, Mir7116, Mmp8, Mrgprb1, Mrgprb2, Mrgprx2, Ms4a2, Muc5b, Myd88, Myo18a, Myo1f, Naglu,
Nampt, Ndrg1, Nectin2, Nfkbiz, Nmi, Notch2, Npy, Nr1d1, Nr1h3, Nr4a1, Nr4a3, Pdpk1, Pi4k2a, Pilrb1, Pirb, Pja2, Pla2g10, Pla2g3, Pla2g4a, Pla2g5, Plcg2, Pld2, Plpp6, Plscr1, Plscr2,
Pram1, Prg3, Prkcd, Prkce, Psen1, Ptafr, Ptpn11, Ptpn6, Ptpre, Pycard, Rab44, Rabgef1, Rac2, Rasgrp1, Rbpj, Rela, Relb, Rhoh, Rora, Sbno2, Scn11a, Scnn1b, Shpk, Siglech, Slamf1,
Slc11a1, Slc18a2, Slc7a2, Snap23, Snca, Snx4, Sphk1, Sphk2, Spi1, Src, Stap1, Stard7, Stk39, Stx11, Stx4a, Stxbp1, Stxbp2, Stxbp3, Sucnr1, Syk, Syt11, Tac1, Tafa3, Tex101, Tff2,
Tgfb1, Tgfbr2, Thbs1, Ticam1, Timd2, Timd5, Timd6, Tlr1, Tlr2, Tlr3, Tlr4, Tlr6, Tlr9, Tmem106a, Tmem229b, Tnf, Tnfsf9, Tnip2, Traf3ip2, Traf6, Trem2, Trex1, Trpv1, Tslp, Tspan32,
Ttbk1, Tyrobp, Ubd, Ulbp1, Unc13d, Vamp2, Vamp8, Vsig4, Wnk4, Wnt5a, Ywhaz, Zc3h12a

Set: GOBP_MYELOID_LEUKOCYTE_ACTIVATION
myeloid leukocyte activation
Exact source: GO:0002274
